episodic kinesigenic dyskinesia 3
Homo sapiens, Rat Genome Database disease ontology annotations

A dystonia characterized by dystonia, chorea, athetosis, and other hyperkinetic movements that has material basis in heterozygous mutation in the TMEM151A gene on chromosome 11q13.

Identifier: DOID:0060944
Synonyms: EKD3; TMEM151A-RELATED CONDITION
Parent terms: is a autosomal dominant disease; is a dystonia
Evidence codes: IAGP association of genotype and phenotype

Genes annotated directly (1):
- TMEM151A (transmembrane protein 151A): IAGP from ClinVar; IAGP from OMIM; IAGP from ClinVar PMID:25741868
